# manganese ion binding

Organism: Candida parapsilosis CDC317
Source: Gene Ontology annotations
Aspect: molecular function
Evidence codes: IEA electronic annotation

Binding to a manganese ion (Mn).

Genes annotated directly: enables, IEA (6):
CPAR2_404380, CPAR2_700180, CYR1, DCP2, MRE11, SOD2

Identifier: GO:0030145
Synonyms: manganese binding; Mn binding
Parent terms: is a transition metal ion binding
